# RBM14

Organism: Homo sapiens
Source: miEAA, NPInter precursor

microRNAs (4):
hsa-mir-148a hsa-mir-30c-1 hsa-mir-150 hsa-mir-148b
